GO term: negative regulation of polynucleotide adenylyltransferase activity
Species: Homo sapiens
Database: Gene Ontology annotations
Description: Any process that stops, prevents or reduces the frequency, rate or extent of polynucleotide adenylyltransferase activity.
Identifier: GO:1904246
Synonyms: down regulation of adenosine triphosphate:ribonucleic acid adenylyltransferase activity; down regulation of AMP polynucleotidylexotransferase activity; down regulation of ATP-polynucleotide adenylyltransferase activity; down regulation of ATP:polynucleotide adenylyltransferase activity; down regulation of ATP:polynucleotidylexotransferase activity; down regulation of NTP polymerase activity
Parent terms: is a negative regulation of catalytic activity; is a regulation of transferase activity
Aspect: biological process
Evidence codes: ISS sequence or structural similarity

Genes annotated directly (1):
- ZFP36 (ZFP36 zinc finger CCCH-type): involved in, ISS
